EGFR1 Signaling Pathway WP1323
Danio rerio, FishEnrichr library WikiPathways 2018

Set type: genes taking part in a curated pathway

Genes (91):
abi1b, araf, atf1, camk2a, cav1, cav2, cbl, cblb, crkl, csk, ctnnd1, dnm2a, egf, elk1, elk4, epn1a, eps15, eps15l1a, eps8a, errfi1a, fosab, foxo1a, git1, grb10b, grb2b,
hat1, hdac1, hip1, hrasa, htt, jak1, jak2b, jun, jund, krt8, map2k1, map2k5, map2k7, map3k2, map3k3, map3k4, mapk1, mapk14a, mapk3, mapk7, mapk8a, mcf2a, nck2b, nras, pik3c2b,
pik3ca, pik3cb, pik3cd, pik3cg, pik3r1, pitpnaa, plcg1, plcg2, pld2, prkar1ab, prkcbb, prkci, prkcz, prkd1, ptk2bb, ptpn11a, rab5aa, raf1a, ralba, ralbb, ralbp1, rgs5b, rps6ka2, rps6ka3a, rps6ka3b,
rps6ka5, sh3bgrl, sh3gl2a, shoc2, smad2, smad3b, snrpd2, socs1a, sos2, sp1, src, stat1a, tgif1, tnk2b, wasla, wnk1b
